Organism: Homo sapiens
Source: ChEA3 tissue library, cervix
Content: genes co-expressed with the factor in samples of this tissue

Co-expressed genes (300):
CTD-3187F8.12 RP11-657G5.2 RP11-14J16.1 MTND3P7 RP11-269M20.2 RP11-30P21.2 RP11-958J22.2 RP11-572H4.1 OR4D5 OR1X5P IGLV1-62 IGHVII-26-2 AC009500.2 CTD-2323K18.3 AC005758.1 ENSAP1 SNRPCP18 RP11-46P12.1 OR10V1 RP11-467D10.2 RP11-597K23.1 AC006499.6 RP11-666O2.1 RP4-761I2.5 RP1-305G21.1
AC006160.8 CTD-2057J6.1 MTND2P22 HMGN3P1 RP11-397G17.1 OR6C5P LSM3P4 AC062022.1 TRBV7-7 KRTAP16-1 XTBD1P3 CTC-661I16.2 OR7E90P RP11-27G13.5 RP11-767C6.1 PRAMEF8 RAX TRBV5-6 SPTLC1P4 RP11-72J9.1 RP11-5N11.1 RP11-432M8.13 MICC BUD31P1 LARP7P4
OR7A3P OR9G9 RP11-386B1.1 TSPY17P AGGF1P7 CLUHP8 OR5M8 PNPT1P2 OR52A4P SNX33P1 ARF1P1 RP11-56P9.11 RP11-133N21.12 CNBD1 RP11-45H22.2 OR7G1 PIGFP3 LL22NC03-22A12.9 KRTAP9-8 RPEP1 SRGNP1 SPZ1 TRDV3 MTND6P16 DEFB135
GRAMD4P6 MRPS36P3 MTND6P14 OR9I1 RP11-282M16.1 UGT1A11P RPL5P13 KRTAP12-2 RP11-843B15.3 OR2L9P GAPDHP36 PSG6 VGLL1 VTA1P2 OR1N1 NDUFB8P1 RNFT1P2 DYNLL1P7 RP11-1267H10.1 RP11-745H7.1 RP11-518K17.4 CST9 HMGN1P19 OTOP3 RP11-136F16.2
LL22NC03-84E4.8 RP11-690D19.4 OR5BR1P AC004941.5 SNRPGP6 RP11-597A11.3 RP11-552J9.11 PSG11 AC006262.11 TRAJ11 CEACAMP8 KISS1 TRBV10-1 PSG5 AK6P1 TAAR9 CRYBA4 DYNLL1P6 CTD-2526A2.5 SALL4P5 AC004920.2 SLC2A2 TDRD15 VN1R35P PFN3
CTD-2151A2.2 OR4C3 RP11-164N20.2 RP11-460E7.9 OR6L1P MTND6P7 GNG5B OR4F15 CTD-2593A12.2 EI24P4 SMIM11P1 OR7E19P OR2AK2 SLC66A2P1 CTD-3187F8.15 OR5P4P MRPS21P8 RP11-803A13.1 IGLJ1 MTND6P12 RP11-707O23.5 XXBAC-BPG248L24.10 AC003958.1 KRT41P RP11-44N12.4
AC006026.12 MTCO2P6 LAMTOR3P1 RP11-489M13.3 RP11-490P13.2 RP11-5O23.1 TRAV8-1 LCE2C TMEM256P2 OR2M7 NDUFS5P3 RP11-817O13.1 UGT2A3P7 AC009310.1 CST9L NANOGP9 OR10G1P CBX1P5 MTND4P8 TRAV20 TRAJ21 RP11-203F10.1 MTCO2P4 ATP5F1AP4 HSPE1P16
MIA-RAB4B MTATP6P9 TRAV36DV7 KRTAP4-16 TRAJ4 AC006548.19 SUMO2P2 PRPS1P1 MRPS6P4 NMNAT1P4 RP11-324J13.3 RP11-440D17.1 RPL6P5 GS1-388B5.6 RP13-644M16.2 CLDN25 OR4E1 OR4K17 RP11-429P7.1 RP5-998G20.1 RPS12P5 MTCYBP13 OR6V1 TRBJ2-5 AC107399.1
RP11-286B5.1 GARS1P1 C6orf132 OR4D7P AC004911.2 MAGEB5 IGLV8OR8-1 RP11-780M14.1 AC006499.3 OR7C2 MTCYBP27 RP11-369J21.11 KRT25 CTD-2045M21.1 SRSF1P1 NPBWR2 SPACA5B TRBV28 OR4K4P TRAJ35 AC004004.2 RP11-679I18.4 FER1L4 RP11-87N3.6 RP11-31H5.1
TOMM22P6 CEACAMP6 AC105402.2 OR9L1P TRAJ24 PRELID3BP8 TRAV8-2 TRBV12-4 TRBV10-3 TSPY2 BNIP3P30 RP11-554D14.5 PSG3 RP11-30M20.1 TRIM64C MTCO3P45 TRBV10-2 RP3-422G23.4 RP11-467I20.4 ZNRF2P3 OR5P3 PSG9 SLCO6A1 AC079448.1 KB-1517D11.2
PRAMEF22 RP11-589F4.2 CTB-23I7.3 RP11-10F11.4 SIGLEC7 FOXR2 HSPE1P28 CTC-788C1.2 TRBV3-1 OSBPL9P3 TRAJ22 OR11I1P RP1-81D8.4 SDR42E1P2 IGHD3-9 TRAJ51 IGKV1-32 PKNOX2 CTB-47B8.4 GLULP6 MUPP RP11-281B1.2 REXO1L12P GU182353.1 IGHV1OR15-3
AC009286.1 OR1M4P MTND4LP16 B3GNTL1P2 KB-1592A4.16 CRYZP2 AC010184.1 MTCO1P9 BMP7 TRAJ39 OR5AL1 OR9M1P RP3-492P14.2 TRAV16 RP11-787P24.2 NUP210P1 LHX5 IGHD3-10 RP11-659P15.2 TRAJ17 MTND6P19 USP17L24 USP17L25 USP17L26 MSX2P1

Transcription factor: NKX6-3 (NK6 homeobox 3)
